# GW632046X

Organism: Homo sapiens
Source: DSigDB
Evidence: kinase inhibitor profiling, GSK panel

Targets (1):
- KIT (KIT proto-oncogene, receptor tyrosine kinase): 11.0% of control activity at 1uM
